Organism: Homo sapiens
Source: Probes & Drugs

Targets (12):
- HDAC5 (histone deacetylase 5): cellular pActivity 4.84
- HDAC9 (histone deacetylase 9): cellular pActivity 4.84
- HDAC4 (histone deacetylase 4): cellular pActivity 4.84
- NCOR2 (nuclear receptor corepressor 2): biochemical pActivity 6.68; cellular pActivity 6.72
- HDAC1 (histone deacetylase 1): biochemical pActivity 5.25
- HDAC6 (histone deacetylase 6): cellular pActivity 4.84
- HDAC3 (histone deacetylase 3): biochemical pActivity 6.68; cellular pActivity 6.72
- HDAC2 (histone deacetylase 2): biochemical pActivity 5.26
- HDAC10 (histone deacetylase 10): cellular pActivity 4.84
- HDAC11 (histone deacetylase 11): cellular pActivity 4.84
- HDAC8 (histone deacetylase 8): cellular pActivity 4.84
- HDAC7 (histone deacetylase 7): cellular pActivity 4.84

Compound: RGFP966
